Organism: Drosophila melanogaster
Source: Gene Ontology annotations
Aspect: biological process
Evidence codes: IMP mutant phenotype

Genes annotated directly (1):
- bab2 (bric a brac 2): involved in, IMP PMID:23022298

GO term: female gonad morphogenesis
The process in which a female gonad is generated and organized.
Identifier: GO:0061040
Parent terms: is a gonad morphogenesis; part of female gonad development
